Set: ATXN7L3
Species: Homo sapiens
Database: Enrichr library BioPlex 2017
Set type: proteins that physically interact with the named protein or belong to its complex
Resource: http://bioplex.hms.harvard.edu/

Genes (21):
SGF29, ENY2, SUPT7L, SUPT3H, TADA3, KAT2B, ATXN7L1, TADA2B, TAF5L, TAF9B, TAF9, ATXN7L2, TRRAP, KAT2A, USP27X, TAF10, TAF12, TADA1, ATXN7, SUPT20H, USP22
